Set: excretory pore
Species: Caenorhabditis elegans
Database: WormEnrichr library Anatomy AutoRIF Predicted zscore
Set type: genes predicted for the term from their co-expression with genes already linked to it

Genes (200):
smp-1 ptrn-1 inx-5 K10D3.4 sdn-1 zfp-1 F26F12.3 jmjd-3.1 unc-5 cutl-28 subs-4 set-19 F14B4.1 lgl-1 hpk-1 swip-10 lin-59 skr-21 F57A8.1 pptr-1 B0353.1 K09F5.6 hmr-1 F10G8.8 gldi-7
ceh-16 ttyh-1 chts-1 chd-7 ceh-22 M03D4.4 pha-4 ceh-6 grdn-1 dep-1 F57G12.1 noah-1 F20C5.6 lit-1 C08G9.2 cnt-2 ZK512.1 plx-2 wrt-10 magu-2 ldb-1 rig-1 asd-2 K02E10.4 pxd-1
cdh-9 cutl-3 spig-12 sox-2 cst-1 sup-37 dip-2 ceh-34 T26C12.3 dma-1 lin-17 atf-6 tmc-2 ina-1 dyf-7 dsh-1 nra-3 Y110A2AL.4 syg-2 inx-12 F53B3.5 unc-83 tbx-2 peb-1 elt-3
prmn-1 C05A9.2 dhs-5 vab-3 unc-6 nhr-25 W04A8.4 flcn-1 mig-15 lpr-5 ltd-1 fln-2 R03H10.2 pdi-2 mig-13 apb-1 igcm-4 mps-2 unc-112 C02B10.3 ebax-1 T19C4.1 apl-1 F26E4.7 F11D5.1
W03G11.4 lin-1 F52G3.1 F59B2.8 noah-2 R148.5 C16H3.3 F33G12.6 ceh-20 ced-11 rga-2 lpr-3 F56D2.3 rgl-1 C40A11.6 igcm-3 lron-1 dmd-4 cdh-3 ptp-3 fkb-7 ptr-10 osg-1 din-1 ddr-2
C45B11.6 sym-1 T19B10.5 kal-1 ugt-57 rml-4 epc-1 agr-1 wrk-1 pros-1 cpg-24 blmp-1 mab-21 hlb-1 dmd-5 dhs-29 daf-19 miz-1 nep-16 spc-1 casc-3 pqn-80 lron-11 T09B4.5 C44H9.7
cwn-2 sfrp-1 egl-44 dpy-22 frm-2 ncam-1 F35D2.3 igcm-1 somi-1 B0393.5 rabr-1 lrch-1 dgn-1 bam-2 C17G1.5 C06B8.7 sym-2 fbn-1 syd-2 tlp-1 ceh-27 twf-2 afd-1 madd-2 W06H8.6
dex-1 alg-1 F13E9.11 sto-1 T28F4.1 egl-30 let-19 syd-9 D1005.2 nsy-4 ugt-50 dpy-27 unc-115 bed-2 magu-4 C08F1.11 let-526 cest-17 mig-10 cbp-1 dlg-1 frm-5.1 tsp-17 pmk-3 C17H11.6
